Organism: Homo sapiens
Source: ENCORI (starBase), predicted sites supported by Argonaute CLIP-seq

Targets (2016):
GRN, PATL1, PDXP, TRIM65, CDCA7, FOXK1, ZYG11B, WLS, SEPTIN8, OTUD5, MYH10, NUCB1, ATP13A2, SLC48A1, RSRC2, DYSF, EPHB4, MLEC, RAB40C, WDR26, MAP3K21, RTN4RL2, SEMA6C, TOB2, KRT8,
CREB3L2, LRP5, ZBTB7A, SOX4, NCEH1, AAGAB, ABAT, RETREG3, TOP2A, TAOK1, PABPN1, MAP3K2, STARD4, YY1AP1, ANPEP, AHDC1, GET3, PLEC, SYP, UBE2L3, MYL3, IGFBP7, ITPA, NOL4L, NFATC3,
TP53, FJX1, PLK1, TMED9, ARHGAP17, TMEM109, ARIH1, CLUH, ATG4D, NKTR, PXN, SCARA3, ORAI1, DUSP7, OSBPL5, RPL36, ADAR, SBNO1, PITPNM2, IGFBP5, RAC2, PEX19, TNS1, ATPAF1, RHOB,
TEAD2, ACVR1B, G6PD, ZXDB, EHD3, HHIP, UBE2J2, NCKAP5L, ZNF346, CNPY3, SLC25A13, IER2, RNF4, UNC13A, SERPINE1, ABCC5, PLEKHB2, FAM168A, ATP1A1, ATF7IP, EHD2, TRIB1, WIZ, SLC26A6, DKC1,
HM13, MN1, WASF2, KIF18B, KAT6A, TUBB4A, GOLPH3L, SYVN1, PTPRU, ATF7, SLC35B4, RBM15B, ONECUT2, RGMA, JUNB, SELENOW, SLC29A1, CPLX1, R3HDM1, BSDC1, MORC2, PPIB, LIMK2, IRF2BPL, DNAAF5,
MLLT1, CDKN1A, DDAH1, MAML3, ASPNAT, AGAP1, CHRNE, NACC1, PDIK1L, ETF1, RNF214, SURF4, RIMKLB, TNRC18, ZC3H7B, ZBTB37, MICALL1, CHMP7, PRMT2, CHTOP, SOX7, FKBP5, APPBP2, SAMD4B, TMPPE,
PCDHGA7, CACUL1, PIP5K1A, POLR2H, PLXNB1, RXRA, AGO1, ITPRIPL2, DPP4, METTL16, RABL6, ENAH, DOHH, DBN1, PPIA, AP1S1, CELF2, RAB3B, SATB1, WASL, MAP3K12, PCDHGA11, SUMF1, FKBP10, SC5D,
PRSS22, RNF187, FBXL19, CAND2, NFIC, CDKN1B, NRP1, MPZL2, C1QTNF5, AL031708.1, DVL1, SNCB, DACT3, AP2A1, PLCB1, ELOVL6, P3H2, TK1, FBXW5, NCAM1, FNBP1, UBALD2, STXBP1, ARHGEF2, IKZF3,
ACVR2B, RNF24, GPX1, SMARCA4, CTDSPL, PRMT6, CHRAC1, CES2, GLIPR2, SIX5, RAPH1, JPH1, SUZ12, POM121C, SOX9, BLOC1S3, SNX19, ZBED3, GPS1, SLC7A5, BLTP3A, AC092143.1, TMEM144, SEMA7A, TBC1D10B,
B4GALT1, CPLX2, HCFC1, JARID2, LAD1, HSPB7, CDH5, OVCA2, YWHAB, UBE2J1, RAB7A, CAVIN1, LIMD2, KCNC3, SLC9A1, IQGAP3, TM9SF4, BCL2L11, MAP2K7, LMNB2, GPC4, KCTD12, CLDN5, PEAK1, SEMA4G,
ETV5, GOSR1, MTA2, MECR, NRARP, KIAA1671, ZDHHC18, E2F3, AMPD2, HOXB9, R3HDM4, SET, SETD5, TMED5, DLG1, SH3BGRL3, SEPTIN9, RAB8A, TES, IRF1, FITM2, GYS1, SLC6A17, TNIP2, SLC6A1,
GPRC5A, IDH1, MTURN, MARK2, TAOK2, EPAS1, GRB10, TAX1BP3, MIDN, IFNLR1, GNB2, RAD18, RRM2, B4GALT3, PPP2R1A, AFF4, PECAM1, DSP, PIK3C2B, YWHAQ, SCAMP4, CCDC97, SCRN1, ABCF2, ZNF875,
TSPAN7, OGFR, CBX5, HOXB8, PTMS, SRGAP2, TRIM14, CRTC1, TULP3, TRIM11, MAP7D1, SHC1, FECH, NHERF2, SLC16A1, TBC1D4, CKAP4, MSH6, PPP5C, UBFD1, FBXW11, AKT1S1, FAM3C, LTBP2, ZER1,
GDF11, PREB, DPYSL3, CCNF, SLC6A9, UBR7, CELF1, ELMOD2, UTP25, FAM43A, COASY, PACS1, MAP3K9, HGSNAT, ADNP, CDK16, TOMM34, AGO2, NAF1, PSAT1, WNK1, AP000944.5, MAGI1, LRRC47, CHD3,
SEH1L, UFL1, SSNA1, BTBD19, ADRA2A, FAM222B, RAB11FIP5, MRPL38, PKD1, ERF, PLCB2, ETS1, CD151, SMC1A, PPM1F, TTL, GIPC1, AC068946.2, IFNAR2, CCDC184, CTNNA1, IGF2BP1, MCM7, PLTP, CDC25A,
FOXM1, HIGD2A, ARK2C, CASP2, POLR2J, TRIO, KRT80, TPRG1L, UBALD1, CD276, CELSR2, ZNF317, ZFP36, INHBB, DOLPP1, TGFBR3, ADAMTS4, TMEM131, BCAT2, SLC5A3, PYCR1, NCKIPSD, ARHGAP1, SLC66A1, UGGT1,
TMEM63A, UBAC2, MYL9, BCAM, BDKRB2, POU2F1, UBE2Z, C19orf47, CHD1, JADE2, FBXO42, C6orf89, CARM1, KLK4, RAB5C, SRRM1, ILF2, FOXC1, AKAP11, FOXA1, MSI1, RBPMS2, TEAD1, SH2B3, ITGA3,
DDX54, QSOX2, CAP1, SUSD6, TNFRSF1A, AKT2, CCDC6, GATA4, FNBP4, PRKACA, URI1, DCAKD, DHTKD1, HNRNPUL1, PLBD2, RAB1B, LAPTM5, FRMD3, PCDHGC3, GLRX5, USP22, UBXN4, PIM3, NOP10, KDM5B,
PRLR, ZBTB33, HCN3, CORO2B, NAP1L4, ZNF710, EMP2, CTPS2, MESD, CAMK2N1, PDGFB, MEPCE, OTULIN, CDC42SE1, DYRK1B, CMIP, DNAJC5, TMEM115, RAB18, ADM, SOBP, PREPL, RPRD2, TIAL1, PFN1,
GALNT2, CALR, NELFCD, TNFAIP2, MGA, WDR91, TMEM250, PALM, TBC1D22B, TXNIP, THEM6, TRAF7, HDAC1, EXOC3, MXRA7, RAB2A, PRDM1, PAK3, FLNA, SPTLC2, GALNT16, NLRP1, NDUFA13, CADM2, PTPRJ,
ALDH6A1, TBC1D16, ATXN7L3, SCAMP2, PCDHGA9, DPP9, BCORL1, NFAT5, LDB1, TNRC6B, POLR2E, GDI1, C22orf39, SYNCRIP, ACTN4, MBP, YOD1, RAB10, PHLDA1, VTI1B, KDM2A, KIF1C, AKT1, SNPH, ATP9A,
CBFA2T3, SERF2, ACTMAP, UAP1L1, APLP2, SYNE3, HDDC3, BACE2, CTXN1, RHOC, TRIP10, GLYR1, BPNT2, FAM120C, LTBR, SMARCD1, PHF8, CD44, PPP1R8, SMPD4, ATN1, FAIM2, ONECUT3, TAF1C, NOTCH2,
TGOLN2, WBP2, HMG20A, ATP5MF, PFKL, CLSTN3, RBM47, LASP1, SOD2, CLIC4, SRRM3, SEZ6L, E2F2, PODXL, PACSIN1, BET1L, RB1, MAST3, YIF1A, MED20, PGAP6, CALM1, AC087289.3, C1orf198, CLOCK,
ABL1, PSKH1, PDLIM1, WNK4, ZMIZ1, ISOC1, METAP1, ALX4, MEX3A, TRAPPC8, MYADM, DPF2, KXD1, SLC25A23, SF1, PKN3, DIXDC1, NFKB2, LARGE2, RNPS1, WDR45B, MTMR12, IKZF4, ZNF362, TCF4,
ATP6V0E2, COL27A1, TMEM132A, NME1, ANKRD52, PLAGL2, OAZ2, DIDO1, ZYX, PCDHGA10, FOXRED2, PIP4P1, TMEM150A, REXO1, UQCC1, TRAF4, THRAP3, LBH, BAG1, INSR, TAF5L, MON1B, NEDD8, SMAD3, MMP15,
UBE4B, TBL1X, FKTN, ZNF460, SEZ6L2, EIF4G1, EFEMP1, RNF157, KCMF1, SETX, AMER1, PAICS, FBLN2, FHIP2A, SRL, RTBDN, IER5, HNRNPU, WDR62, MTHFR, ARRB1, KAT7, PCDHGB6, MED28, OAS3,
ITGA11, HOXC4, MAP1B, WARS1, NMNAT2, TTYH3, BTG2, SLC6A8, PCDHGB3, KLHL24, TOM1, ZDHHC6, RAPGEF1, ARPC5, RBM26, NCAPD2, SH3GL1, DOCK1, WDTC1, CLSTN1, IGF2BP2, DCAF7, AC012531.3, EPN1, MEF2D,
RPL10, ASPH, UBE2R2, CTDSP1, UBE2N, CEP170B, NFIX, NDEL1, TRMT61A, LMBR1, BCL2L1, MAPKAPK2, GSK3A, SRM, MSN, SLC25A37, FOXF1, PEG10, GOLGA7, SIN3B, EP300, SH3PXD2B, MMP14, ZNF609, HOXA3,
NRP2, SDC4, HEXIM1, DES, FNDC3A, SLC22A23, MORF4L2, THRA, ZNF385A, ARL5B, IL6R, RRP1B, RNF26, TMEM43, KDM6B, CLCC1, JAG2, MARK4, FEM1A, LUC7L, FNIP2, ATXN2L, MXD1, ALKBH5, CARNS1,
DLG3, BAHCC1, RUNX3, NFE2L1, ATOSB, CAMK2N2, MAPK8IP3, TSC22D4, PPP1R12B, PDPN, PI4KB, DLGAP4, INPP5A, ZDHHC7, MAX, PABPC1, TIMP3, PEX26, CTSB, ASB6, FADS3, CTIF, CNBP, PACSIN2, NID1,
LHFPL2, ERBIN, LAPTM4B, COL1A1, ERRFI1, ISCA1, ATP6V1C1, VAPB, FLOT2, DCBLD2, ATAD2B, AC011462.1, MAPK4, TMEM120A, AKAP1, TERF2IP, PLP2, PPP1CA, PCDHGA6, ADGRF5, JAG1, EEIG1, CTNND1, MCAT, PNISR,
CDIPT, NUP214, MEX3D, PCYOX1, ZBTB4, DYRK1A, PIP4K2A, CDCA5, KLF15, WDR3, RNF138, SLC5A6, XIAP, SLC38A1, RANBP3, PIGS, ARHGDIA, H2AX, TMEM185A, PFDN1, ZNF74, IRS4, GPATCH4, UBAP1, ZKSCAN8,
PPME1, ATP6V0B, TSPAN3, RFNG, NIBAN2, SENP3-EIF4A1, INAFM1, FCHO1, SOCS3, IST1, NBEAL2, AC132217.2, PCDHGB2, HIC2, PHF12, CBX6, KCTD2, CRIP2, JPH4, HAUS3, EPB41L1, BNC2, KIF13A, YWHAG, FOXJ3,
CCND2, DBT, PRICKLE2, ROBO4, MED22, JTB, MPPED2, VGLL3, BMPR2, RUNX1T1, ARHGEF18, STUB1, EIF4G2, FOXK2, PPAN, ADAMTSL5, ANKRD40, LRFN1, CHP1, BLCAP, STC1, SBF2, MTCH1, ARF5, THRB,
MNT, NSUN2, KCTD17, NLGN2, CENPM, RAVER1, ODC1, SF3B3, VPS37C, CLTC, ANXA11, COPZ1, ATP2B1, GATA2, STK24, PCDHGB4, NUAK1, PLAU, HMGA2, CCDC88A, UBE2O, CSNK1E, CTNNBIP1, PIAS4, ARCN1,
ACTR1B, PSMD1, CHSY1, GNG4, CAMTA2, MED1, SPIN1, NECTIN2, TRIM71, TMBIM6, PLAGL1, KMT2E, NT5DC2, NAT9, CYTH1, OAZ1, THY1, FBRS, ZFP36L1, NAB1, MYO5A, PCIF1, ARF3, DDX46, SEPTIN6,
LAMTOR1, PLEK, DDX17, ARL8A, CYB5R3, CDC42EP4, SNX11, CCL5, FOXP1, STAU1, ARRDC3, EPN3, SNX12, SFN, CLDN12, FBXL16, ZNF445, RPL13A, CRIPT, AP2S1, SFXN3, TPP1, TMEM184A, TNPO2, SPIN4,
XRCC6, SWT1, C1QTNF6, AFAP1, LIMD1, FGFR1, PDPR, STRIP1, SLC39A1, FIZ1, HBG2, TNFAIP3, CDK19, TET3, ZNF148, ZNF703, KCNK5, DNAJC11, IRF2BP1, EFHD2, TSPYL2, NSMF, SERPINA1, RBFOX2, CD59,
RERE, RREB1, OAF, NR2F2, NUMBL, DUS2, SERPINB6, MAFF, RTN3, STK35, NAV2, PRPF3, AFDN, BEND3, CRABP2, MBD6, TECR, AXL, TNFRSF10D, SDF4, TUBB3, ETNK1, AC008012.1, RNPEPL1, ATG2A,
ATP2B2, TIMP2, SLC7A1, TXNDC15, ZNF319, HACD2, PEDS1, PRICKLE1, SLC23A2, CBX8, SIRPA, FKBP8, TRIOBP, KMT5C, TTC28, SQSTM1, PC, PAK2, WSB1, HOXB6, RAD51D, ADGRG1, MINK1, CTDSP2, EIF1AX,
ARB2A, RAI14, LDB3, BSCL2, NF2, CDC42EP2, ZNF592, AASDHPPT, XBP1, FABP3, CANT1, NOS3, EIF4EBP1, NUBP1, DAG1, CYRIA, ALPK3, CTSD, PPAN-P2RY11, KCNC1, ZIC5, COL5A3, COTL1, RIC8A, SPTAN1,
ZBED5, ZHX3, TLN1, DVL3, RTL10, BCL3, SP2, MARCKS, SOX5, RAPGEFL1, RAB3D, PHB2, ZNF512B, NOTCH3, RBM12B, AP001931.2, AGPAT3, TNKS2, KDELR1, DHCR7, GIGYF1, SSTR1, ADAM19, PER1, PDAP1,
G3BP2, TARDBP, SMG1, GCLC, DAAM2, PTPRS, RRP7A, DMTN, SPATA2, B4GALT5, RBMS2, SMAD7, ENHO, AC009133.6, ADD1, ILK, UHMK1, ARID3B, IGF2, BCKDHA, PLEKHG3, RIMS4, PHF23, HYOU1, DMWD,
KDM3A, NKIRAS2, SP1, CPSF4, AP000295.1, OPA1, SPIRE1, DPH1, HEG1, TLE5, NAGPA, PTGES2, SLC16A6, ITGB3, SNX13, GNA12, PRMT2IP, HOXC5, YME1L1, BOD1L1, PIM1, AC244197.3, GOLGB1, SRD5A1, ATP6V0A1,
COQ9, NDST1, ASXL1, GRWD1, TBX3, TBC1D9B, BSN, HNRNPA0, PLEKHA6, FOXG1, ZBTB10, ERV3-1, DNAJC10, MYH9, TTC4, PRDX5, HIP1, POLL, CADM3, SIPA1L3, SPECC1L, TOMM40, KLHL21, ASB1, NRXN1,
BCL7A, NECTIN1, ITGA4, PCDHGA2, MAZ, UBAP2L, SLC9A3, ERMP1, LIMK1, TOR2A, THBS1, MARCHF6, PHF19, RGL1, KLC1, STK10, ELF3, SUDS3, TAF3, VAMP2, RTF1, NACC2, SMAD2, RAB3A, UBE2E2,
MEF2A, NCDN, CSNK1G2, C2orf68, PCDHGB5, CIAO1, ZNF106, BRWD1, CTSA, SSBP2, PPP1R16A, CALM3, DCAF10, TAL1, RNPEP, ZBTB47, ARF1, DCAF11, CS, YWHAZ, ADCY9, ZNF395, IRS1, LONRF2, ARID5B,
PCDHGA5, RPS6KA2, FASTK, PCDHGB1, NDST2, SCAF4, PRRT2, MROH7-TTC4, NAA40, VGF, KIAA1217, PLXNA1, HIF1AN, ARID1A, IL2RB, TTC31, MTR, PPARD, APH1A, SRF, TIPE1, HEPACAM, PTPRB, CCL22, RASAL2,
LDOC1, ANKRD11, SLC38A7, MIB1, KMT5A, SYDE2, XPO1, AP2B1, ELK1, LMTK2, COPE, ULK1, ITPRIP, HSPG2, SH3BP4, NCOA2, CARD8, KMT2D, ENG, GTPBP1, SLC35D1, PKDCC, WIPF2, ALG12, MFSD12,
UBR4, MIA3, EFNA3, MED15, KLHL3, CPTP, STRN4, LETMD1, HNRNPUL2-BSCL2, ARRDC4, TCF7, MAFG, PABIR2, RARG, SPSB1, CAV1, ZNF500, ARHGEF11, PES1, MICU1, FA2H, S100PBP, UNK, TRIM33, ARHGEF7,
DUSP2, LGALS3BP, MECP2, IHH, CLPTM1, NUP210, PPP2R5A, PRR14L, PCDHGA1, CDK4, SMARCC1, TMBIM1, MTSS2, HNRNPA2B1, DGKQ, KHSRP, SORBS3, ST13, ANP32A, AIF1L, PHC2, ZC3H4, YPEL3, CDC42, TTLL12,
COL6A1, CNTFR, TRIR, PTP4A2, HOXD11, BAZ2A, KMT2A, PTPN1, RPS6KA4, INF2, EDEM1, H1-10, DHCR24, FOXD1, SLC8A1, ARNT2, MLXIP, ATP11A, RAB13, RAB5B, DTX3L, ZCCHC3, POM121, CSNK2A1, RHOF,
MDM4, RGMB, AHNAK, CNP, SMURF1, SKI, HIPK1, RPUSD1, ZCCHC24, FBXL3, SLC2A4, PAQR8, AUTS2, MCC, PCDHGC4, PROSER3, BCL6B, AK2, LAMC1, IQSEC1, LPCAT1, LYPD3, MED16, MKRN1, NAA60,
FSCN1, STK39, CAPN1, PKN2, TOR1AIP2, CASC3, HSPB6, TMEM120B, NXF1, MCFD2, FAM219A, YWHAE, PYCR2, U2AF2, HOOK3, HK1, PNPLA6, SETD1B, RTL8C, DDX3X, NPTX1, SLC6A6, ARHGAP31, ZFHX3, JDP2,
CCDC71L, CD74, HTT, VAMP8, S100A16, CLMP, AP2M1, DDX19A, FADS1, SLC16A3, IDH2, ABHD2, DIAPH1, SOX11, SUPT6H, SLC25A22, CIC, BRD3, TMEM88, ZNF444, POU3F2, VGLL4, KIF1A, NTSR1, NUP188,
TMEM9, DCP1A, CREB5, COL4A6, PPP2R5D, EMC10, STIMATE, MIDEAS, NR6A1, NRSN2, BRD4, PML, GAS2L1, WNT10B, RNF41, YAP1, IGSF8, INO80D, PCDHGA4, RAB14, RNF44, ATP5MJ, LPCAT3, TPM3, SRRM2,
TMEM184B, OTUB1, GNG12, PPDPF, PGAM1, MKLN1, PCDHGB7, DNAJB5, SCAF1, ADAM11, H3C11, TMEM203, SLC27A4, SGSH, EAF1, SORT1, ARL2, NDRG1, VASH1, SEPTIN11, LEPROTL1, CAP2, DUSP3, COA5, SRPRA,
BCL2L2-PABPN1, JUP, AJUBA, CFL1, NEU3, FBXW7, SMCR8, UNKL, SCN1B, B3GAT3, ATP6V0C, CCDC93, RRAS, TNPO3, NPLOC4, TACC1, AC022400.5, ADIPOR1, OGDH, TRAK1, SNRPB, SPRYD3, ELOVL1, FKBP4, GNAI2,
AC007192.1, CALCOCO1, POU2F2, SEPTIN3, SPATA2L, VANGL1, SPNS1, FAAP100, PCDHGA3, ACP1, IGBP1, PSD3, MKNK2, INPPL1, CCDC106, ZBTB35, MFGE8, CASZ1, PSMD11, PCDH8, G3BP1, EIF4A1, IDS, GON4L, MAFK,
WASF3, COL4A2, NUFIP2, MCL1, ARPIN, SYPL1, POGK, TPI1, ORAI2, SPRY4, GAA, BRPF3, HSPA4, SYDE1, RBM14, SERPINE2, SH3GLB2, ZDHHC9, TULP4, LYSMD1, SMAP2, FBXL20, HERPUD1, KDM3B, AC010422.8,
TOLLIP, HECTD4, SH3PXD2A, PTGFRN, DAZAP1, PUM1, PSME3, CERCAM, IKZF5, MMS19, FASN, CUX1, CRTC3, RAP1GDS1, IQCE, ATP6V0D1, DDIT4, URM1, RUFY2, STAT3, ATXN7L3B, ALDOA, ARHGAP35, CSNK1A1, MGAT1,
ITGA5, CTSF, POU2AF1, JOSD1, PHACTR4, CCBE1, ZNF93, USB1, ZFP91, STX1B, EIF5A, IL2RG, FOXF2, KIAA0513, AC012184.2, RECK, MIER2, CHM, RNF167, MAF1, PGAP2, GABRA3, ZMYM3, DPYSL5, TMED3,
TSPAN9, FNDC3B, GRK2, PCDHGC5, AARS1, MFRP, NRBP1, FLT1, CNOT9, MAP4, ALDOC, NLRX1, ILRUN, KREMEN2, KLF16, SCRT2, NSD1, LARP1, ABCC10, IVNS1ABP, CEBPB, GAB1, DNAJB2, CHST1, RAB11B,
ZFAND5, SCAMP5, TRIM41, DMAC2L, TEX261, CIT, MSL1, RAB6A, PFKFB3, GFOD2, GEMIN7, KLC2, GPX3, CLCN7, FMNL3, BAP1, CHCHD7, GBA2, FKRP, XYLT2, KLHDC3, PLPPR2, NTN1, EIF4EBP2, TRAPPC14,
GGA3, VLDLR, OSBP, CAPN15, PGAP3, LRP1, PPM1H, NFATC2IP, MPV17L2, PKMYT1, CKAP5, REEP6, KLF11, ADH5, MTMR2, POLE4, RHOBTB2, TMED8, ATP6V1E1, FIGNL2, SLC25A10, AL358472.7, FOXO1, FAM20C, CRK,
PDP2, CHCHD10, EPHX1, EIF4H, AAK1, ZBTB39, TRAM2, NAGK, FAM234B, WBP11, FMNL2, ACACA, DNAJA4, IGDCC3, CRTC2, IQSEC2, VPS13D, STX2, KCNK7, SMYD5, LRATD1, HLA-DQA1, RARA, SHANK2, SMARCC2,
FAM167A, CD53, QKI, CNOT6L, TSC1, DENND1A, GSE1, PTAR1, EHD1, PDPK1, TMEM127, POLR2M, CRAMP1, ARFGEF1, FOXP4, CYB5R5, FOXN3, RNF144A, TCEA2, HDGF, TTI1, VEZF1, MRRF, SNRNP70, CNOT12,
SEC14L1, ATG9A, FAM114A2, RNF213, LCP1, GIT1, OLR1, ADISSP, TMEM68, PISD, SCAF11, RC3H1, SH3BP5L, SYN2, CPSF7, DOT1L, ABHD12, FURIN, ZNF585A, RGS1, H6PD, KIAA0319L, CHKA, KCNC4, LSM4,
PEDS1-UBE2V1, RASL11B, VEGFB, KCNIP2, EVI5L, FBXO34, CDK6, SPEN, PNPLA2, PCDHGA12, KDM5C, SETD7, MAPK12, SCD, AC139530.2, TLNRD1, MOV10, ADAMTSL1, RAPGEF2, ZNF865, FMNL1, INTS3, UBXN7, PRKD3, TP53I11,
EIF4B, DCK, PEA15, ZBTB46, TANC2, CARD10, PHLPP1, AFF1, CDC50B, NF1, PXYLP1, FLNB, PRKCSH, GRINA, TLE3, SLC35F6, GSN, AQP1, STAT5B, PKIA, CNIH2, GRK6, MPHOSPH9, RICTOR, TGFBR2,
HBA1, MAPKBP1, RAD23A, ARL3, SLC52A3, GAPDH, NAV1, SIK1, MTCL2, TMEM41A, NFIB, DSTYK, CITED4, PDLIM5, GPATCH8, BBC3, HLA-C, REPIN1, CSK, PLXND1, PRPF8, SLC38A12, ABCC2, DAB2IP, FBLIM1,
DCTN2, KAT2A, ZBTB7B, BSG, SWAP70, USP12, CSRP1, POLR2A, ABCB8, PGP, SOX12, TSPAN14, AHSA1, COL5A1, RTL8B, HPCA, CLIP1, TSC22D1, TMEM201, P3H1, CLTB, FZD5, WDR83OS, CNTNAP1, SPTY2D1,
TBC1D13, TSPYL1, CC2D1A, AGFG2, MAP4K4, SLC29A2, MCAM, SDC3, PRR12, MAPK3, TCEA1, Z83844.2, ATXN1L, CHMP1B, DLG4, KMT2B, ADGRG6, CLCN4, PDE5A, SERTAD2, ZMAT3, GOLGA4, TGM2, MSI2, EXOC5,
PRKAR1B, PYGB, DBNDD1, SELENON, SRP54, UBE2V1, PPP1R12C, CBX2, DCAF12, KPNA1, COPS7B, ZNFX1, UNC5B, RIN2, ZNF746, PMEPA1, RNF126, DDX6, LLGL1, SRSF8, CENPL, PKD2, PAFAH1B1, MYBL2, C19orf25,
SLC36A1, MNMIP1, RHPN1, PSAP, ATP1A3, CENPO, SYMPK, AC093525.2, ANO6, CALB2, RNASEK, APOBEC3C, SLC43A2, PFKFB4, ADCY1, TNKS, DPM2, AC093512.2, TMEM94, ZNF787, PDLIM4, IP6K1, IGF1R, BMF, HPCAL1,
RIMOC1, ARK2N, HIPK2, NCAPH, SLC29A4, CERS6, ERC1, CACTIN, MUL1, AP1M2, GNB1, PTPRA, RRBP1, ADGRL1, PIK3R2, PCDH1, SUV39H1, CAPN5, TDRKH, MLF2, RAB2B, DNAAF9, ECE1, ATP8B2, EGR1,
CSF1, IMPDH1, UCHL1, RNF216, DNASE1L1, MTG2, EZH2, MACROH2A1, GTPBP2, IER5L, MAPRE2, ITSN1, HP1BP3, MTA1, PGRMC2, MMP2, NRGN, SZRD1, EIF4E2, BGN, RO60, NKX3-1, PTOV1, CABLES1, ZDHHC5,
NCOA3, IL13RA1, UNC45A, MGRN1, PPP6R3, ATG16L1, MYO9B, QSOX1, FOXO3, STK40, BLTP2, ENTREP3, TAB2, P2RX5-TAX1BP3, TP53INP2, ANO7, MICAL2, MTUS1, BCL9L, KLF2, GLUL, ACER3, RFFL, FAM110B, CHERP,
TMEM59L, ZNF84, GHDC, MBD3, ALDH1A2, UBA1, PLCD3, RAB35, CRISPLD2, NOVA2, S1PR1, ELF4, MYO1D, SCARB1, EFNB2, CELSR3, ANGEL1, SPRED3, PNKD, TRAFD1, CLCN6, IL24, LRRC59, YLPM1, LRP10,
PCDHGA8, FUBP3, ZNF692, FGFR3, HMGA1, RCN3, ATXN10, KPNA6, AMOTL2, ZBTB34, CHD8, RNF38, ROBO1, MLST8, ASIC1, MTMR3, ATP5F1B, ZFP36L2, SNX27, LZTS3, SHANK3, ZBTB41, FAM91A1, EFHD1, LETM1,
ENO1, DGUOK, TMEM164, PDXK, GSS, ADM2, RAB23, SEC24A, CBX4, AC011511.4, POFUT1, CAPNS1, SREBF2, ASF1B, SLC44A2, GPI

microRNA: hsa-miR-423-5p
